Haematoxylin
Homo sapiens, DSigDB

Evidence: PubChem bioassay activity

Targets (3):
- HPGD (15-hydroxyprostaglandin dehydrogenase): Potency 11.2202 uM
- MAPT (microtubule associated protein tau): Potency 14.1254 uM
- VDR (vitamin D receptor): Potency 44.6684 uM
